Organism: Homo sapiens
Source: GenCC gene-disease validity submissions

Genes (1):
- SAMHD1 (SAM and HD domain containing deoxynucleoside triphosphate triphosphohydrolase 1): definitive (autosomal recessive, Ambry Genetics); strong (autosomal recessive, Genomics England PanelApp); strong (autosomal recessive, Labcorp Genetics (formerly Invitae)) PMID:19525956 PMID:22461318; strong (autosomal recessive, PanelApp Australia) PMID:19525956 PMID:20301648; 2 more

Disease: Aicardi-Goutieres syndrome 5
Identifier: MONDO:0013059
